# TRBP containing complex (DICER, RPL7A, EIF6, MOV10 and subunits of the 60S ribosomal particle) (human)

Organism: Homo sapiens
Source: Enrichr library CORUM
Set type: subunits of a protein complex or assembly
Resource: http://mips.helmholtz-muenchen.de/genre/proj/corum/

Genes (25):
- DICER1 (dicer 1, ribonuclease III)
- EIF6 (eukaryotic translation initiation factor 6)
- MOV10 (Mov10 RNA helicase)
- RPL10AP6 (ribosomal protein L10a pseudogene 6)
- RPL11 (ribosomal protein L11)
- RPL12P19 (ribosomal protein L12 pseudogene 19)
- RPL13P12 (ribosomal protein L13 pseudogene 12)
- RPL14 (ribosomal protein L14)
- RPL15P22 (ribosomal protein L15 pseudogene 22)
- RPL18AP6 (ribosomal protein L18a pseudogene 6)
- RPL19 (ribosomal protein L19)
- RPL21P53 (ribosomal protein L21 pseudogene 53)
- RPL27 (ribosomal protein L27)
- RPL28 (ribosomal protein L28)
- RPL30 (ribosomal protein L30)
- RPL34 (ribosomal protein L34)
- RPL35A (ribosomal protein L35a)
- RPL36 (ribosomal protein L36)
- RPL37A (ribosomal protein L37a)
- RPL7AP70 (ribosomal protein L7a pseudogene 70)
- RPL7P16 (ribosomal protein L7 pseudogene 16)
- RPLP1 (ribosomal protein lateral stalk subunit P1)
- RPLP2 (ribosomal protein lateral stalk subunit P2)
- RSL24D1P11 (ribosomal L24 domain containing 1 pseudogene 11)
- SNORA7A (small nucleolar RNA, H/ACA box 7A)
